Organism: Mus musculus
Source: Alliance of Genome Resources curated wild-type expression
Aspect: anatomical structure
Further genes annotated only to more specific terms: 882

Genes expressed here (11):
- Actb (actin, beta): (TS02, immunohistochemistry) PMID:21778137
- Actg1 (actin, gamma, cytoplasmic 1): (TS02, immunohistochemistry) PMID:21778137
- Brca1: (TS03, northern) PMID:8674108
- Mdm2 (MDM2 proto-oncogene): (TS03, northern) PMID:8674108
- Ppard (peroxisome proliferator activator receptor delta): (TS04, immunohistochemistry) PMID:17328923
- Ptgs1 (prostaglandin-endoperoxide synthase 1): (TS04, immunohistochemistry) PMID:17328923
- Ptgs2 (prostaglandin-endoperoxide synthase 2): (TS04, immunohistochemistry) PMID:17328923
- Snai1 (snail family zinc finger 1): (TS02, immunohistochemistry) PMID:25092544
- Snai2 (snail family zinc finger 2): (TS02, immunohistochemistry) PMID:25092544
- Trp53 (transformation related protein 53): (TS03, northern) PMID:8674108
- Vps39 (VPS39 HOPS complex subunit): (TS04, RT-PCR) PMID:20961651

Structure: early embryo
Identifier: EMAPA:36032
Parent terms: part of mouse; part of early conceptus
Child terms with annotated genes: 1-cell stage embryo (390); 2-cell stage embryo (650); 4-8 cell stage embryo (615); compacted morula (339)
